Organism: Homo sapiens
Source: Harmonizome dataset TargetScan Predicted Nonconserved microRNA Targets
Set type: microRNA
Association: target gene-microRNA associations predicted using nonconserved miRNA seed sequences
Measurement: association by computational motif search

Genes (215):
P2RY6, MCCC2, NHLRC4, CNPY4, PLEKHS1, VSIG4, CTU1, TBCCD1, CPXM1, AHNAK, HNMT, ZNF519, ENPP5, THAP8, CLDN10, CARF, MS4A6A, ANKRD13A, GAR1, VSIG1, PTPN21, ANXA2, MRPL46, SUPT5H, PIGT,
KLF11, LIPG, B9D2, UCN2, UQCC6, TMEM127, IL4R, SLC6A14, ZNF112, DNAJC30, CRCT1, SERBP1, NSD2, C1QL4, PCSK6, MICB, MYO18A, INSL3, CREM, GRPEL2, RRP12, WDR73, MTARC1, CLCNKA, TRIM29,
PAF1, DSG2, TRMT10B, RPL13, FAS, EXOC4, ID3, TRIM48, C1QTNF6, ARSD, NAGK, B3GNT3, FBXO45, DAB1, ISLR, SRD5A3, NLRP12, MMP15, NUCB1, ZNF497, SLAMF9, PRRC1, PXDC1, CARD9, APOA1,
DELE1, SUN1, TSPAN18, SPRN, TOMM20, TRAFD1, FAM3A, SLC44A2, PTK6, BMF, HSPG2, STX11, SPPL2B, FMO1, VPS13D, EZR, SNED1, ASB2, EFS, WDR82, FANCA, CRISPLD2, FAM222B, GREB1, GPC2,
RNLS, ING3, APH1B, MS4A7, CXCL16, TIGAR, SHROOM2, RASSF1, RPAP3, REXO4, ZFYVE26, BPHL, F2RL2, SLC5A1, TRIB3, PLAC4, ADAMTS14, E2F6, UTP25, PIK3R5, TFEB, FCRL5, ERN1, H2BW2, METAP1,
FAHD1, MMAA, GAA, TMEFF1, RBM8A, MRO, MSANTD3-TMEFF1, DUSP9, SLC29A2, PLGRKT, ITM2A, FBN1, CHCHD1, ZXDC, PRUNE1, FOXS1, LFNG, KIAA0513, TGFBR3, C2CD2L, HNRNPUL2, NIPAL4, GABRG2, RUFY3, SNX24,
FAM234A, NOL12, AMIGO3, TXNDC16, KIAA1191, AIMP2, COPS5, LAMC3, APBB2, TNFSF4, PLXNA1, SLC25A21, ATF3, PEX2, BTNL9, SETDB2, CA3, ZBED10P, CHKA, MTF1, VSTM4, SYNGR2, CFAP107, SEPSECS, BEGAIN,
HHAT, LPIN3, DPH2, ACSL1, CPNE8, GFAP, KCNJ1, SRP19, SIAH1, PROSER3, TTC31, AP4E1, PLP1, MICAL3, SCN5A, RFX3, OXR1, ASB13, COL3A1, RGMA, ARHGAP42, ATOH7, PI4K2A, RWDD2B, GCOM1,
ULK2, TRIM37, F7, SNIP1, GPR68, CDC7, USP29, ATP11C, KCTD10, ZNF662, TRIOBP, CDC42EP4, SLC18A1, COL26A1, EEPD1

Gene set: hsa-miR-3663-3p
Link: http://www.targetscan.org/cgi-bin/targetscan/vert_70/targetscan.cgi?mirg=hsa-miR-3663-3p
